Organism: Homo sapiens
Source: Harmonizome dataset HuBMAP ASCT+B Augmented with RNA-seq Coexpression
Set type: cell type
Association: gene-cell type associations from curated genetic association studies
Measurement: association by various assays and literature curation

Genes (10):
- MS4A6A (membrane spanning 4-domains A6A)
- TYROBP (transmembrane immune signaling adaptor TYROBP)
- FCER1G (Fc epsilon receptor Ig)
- MPEG1 (macrophage expressed 1)
- FCGR3A (Fc gamma receptor IIIa)
- MS4A7 (membrane spanning 4-domains A7)
- LILRB2 (leukocyte immunoglobulin like receptor B2)
- LYZ (lysozyme)
- MS4A4A (membrane spanning 4-domains A4A)
- CD163 (CD163 molecule)

Gene set: Fallopian tube_CT1_macrophage
